CCDC158 (Homo sapiens): relations recorded in curated interaction databases

CCDC158 interacts with ADRB2 (IntAct) [PMID 32814053]; ANKFY1 (BioGRID) [PMID 33961781]; C1orf216 (BioGRID) [PMID 25416956]; CBX2 (IntAct/BioGRID) [PMID 21282530]; CBX4 (IntAct/BioGRID) [PMID 21282530]; CBX6 (BioGRID) [PMID 21282530]; DESI1 (BioGRID) [PMID 32296183]; FCHSD2 (IntAct/BioGRID/HPRD) [PMID 16189514]; FGFR3 (IntAct) [PMID 32814053]; FOS (IntAct) [PMID 20195357]; GPSM1 (IntAct/BioGRID/HPRD) [PMID 16189514, 29892012]; GRIN2C (IntAct) [PMID 32814053]; HSPD1 (IntAct/BioGRID) [PMID 30021884]; MYCBP2 (BioGRID) [PMID 26186194]; NAGK (IntAct/BioGRID/HPRD) [PMID 16189514]; NUTF2 (BioGRID) [PMID 32296183]; PRKN (BioGRID) [PMID 35256949]; SCGB2A1 (IntAct/BioGRID) [PMID 26186194, 28514442, 33961781]; SGF29 (IntAct/BioGRID/HPRD) [PMID 16189514]; SH3GLB2 (IntAct/BioGRID/HPRD) [PMID 16189514]; SLC3A2 (IntAct/BioGRID) [PMID 30021884]; SPRED1 (IntAct) [PMID 32814053]; TBC1D21 (BioGRID) [PMID 32296183]; TNPO2 (BioGRID) [PMID 32296183]; TSC1 (IntAct) [PMID 32814053].
CCDC158 interacts with UBQLN2 (BioGRID) [PMID 32296183]; YARS1 (IntAct) [PMID 32814053].